# oxygen transport

Organism: Xenopus laevis
Source: Gene Ontology annotations
Aspect: biological process
Evidence codes: IEA electronic annotation

The directed movement of oxygen (O2) into, out of or within a cell, or between cells, by means of some agent such as a transporter or pore.

Genes annotated directly: acts upstream of or within, IEA (16):
- hba2.L (hemoglobin subunit alpha 2 L homeolog)
- XB5745823.L (uncharacterized XB5745823 L homeolog)
- cygb.L (cytoglobin L homeolog)
- gby.L (globin Y L homeolog)
- hbz.L (hemoglobin subunit zeta L homeolog)
- hbg1.L (hemoglobin subunit gamma 1 L homeolog)
- hbd.S (hemoglobin subunit delta S homeolog)
- cygb.S (cytoglobin S homeolog)
- hba1.L (hemoglobin subunit alpha 1 L homeolog)
- hbg2.S (hemoglobin subunit gamma 2 S homeolog)
- hba-l5.L (alpha globin larval-5 L homeolog)
- hba3.L (hemoglobin alpha 3 subunit L homeolog)
- hba4.S (alpha-T4 globin, Putative ortholog of hemoglobin alpha chain S homeolog)
- hbe1.L (hemoglobin subunit epsilon 1 L homeolog)
- hba1.S (hemoglobin subunit alpha 1 S homeolog)
- hbg2.L (hemoglobin subunit gamma 2 L homeolog)

Identifier: GO:0015671
Parent terms: is a gas transport
